endoderm development
Bos taurus, Gene Ontology annotations

The process whose specific outcome is the progression of the endoderm over time, from its formation to the mature structure. The endoderm is the innermost germ layer that develops into the gastrointestinal tract, the lungs and associated tissues.

Identifier: GO:0007492
Parent terms: is a tissue development; is a animal gross anatomical part developmental process
Child terms with annotated genes: endoderm formation (30); mesendoderm development (2)
Aspect: biological process
Evidence codes: IEA electronic annotation

Genes annotated directly (2):
- MIXL1 (Mix paired-like homeobox): involved in, IEA
- SOX17 (SRY-box transcription factor 17): involved in, IEA

Further genes annotated to more specific terms (29):
BRD3, COL12A1, COL4A2, COL7A1, CTR9, DUSP1, DUSP2, DUSP4, DUSP5, EOMES, FN1, HMGA2, INHBA, ITGA4, ITGA5, LAMA3, LAMB1, LAMB3, LEO1, MMP14, MMP15, MMP2, MMP8, MMP9, NODAL,
PAF1, SETD2, SMIM43, SOX7
